# Pelizaeus-Merzbacher disease

Organism: Homo sapiens
Source: Enrichr library Rare Diseases GeneRIF ARCHS4 Predictions
Set type: genes associated with a disease
Resource: https://www.ncbi.nlm.nih.gov/gene/about-generif

Genes (200):
SYT11, BCAS1, PAQR6, CSPG5, STX1B, CLIP3, ANLN, AHCYL1, MVB12B, SLC17A7, RIMS3, CERS1, NACC2, VSNL1, HCN2, CADM3, PNMA8B, PRR18, PTPN11, TPPP, FAIM2, KIF1B, ITM2C, CDK18, GPRC5B,
NRXN2, CNP, TAFA5, NLGN2, PCDHGC3, PPP2R2C, HIPK2, TMEM235, SERBP1, CARNS1, KCNJ10, KCNJ9, ZCCHC24, SLC25A18, SNAP25, TMEM151B, TUBB4A, PACSIN1, NCS1, EPB41L2, SCRN1, FBXL16, SLAIN1, SPTBN1, SYN2,
CNDP1, OLIG1, SLC22A17, B3GAT1, ARHGAP21, ABCA2, QKI, FAM163B, TNPO2, MOG, DLG4, SEPTIN8, NPTX1, OPALIN, GPR37, SEPTIN4, APP, RAPGEF4, ADGRB2, KCNQ2, DNM1, SPTBN4, MYRF, HAPLN2, PKP4,
DBNDD2, GABBR1, GDI1, GTF2IP4, THRA, TOMM20, MAP4, ATP1A3, SRCIN1, ATP1A2, ATP1B2, PLEKHH1, GRIN1, SORT1, AK5, ADORA1, LYNX1, CACNG7, MAPK8IP1, CEND1, GNAO1, CLIP2, PDZD4, COBL, PHYHIP,
HNRNPA2B1, BRSK1, AP2B1, SPTAN1, SYN1, TMEM151A, CNTNAP4, LANCL1, NGEF, EFHD1, CLDND1, ADAM11, RTKN, HSPA2, FAM131B, CERCAM, PMP2, ARHGEF4, SCAMP5, APLP1, TJP1, PRKDC, IPO5, YWHAG, CALM3,
SLC25A23, MBP, CPLX1, DNAJB2, KIF1A, FGF1, SNCB, GLUD1, ARHGEF25, DYNC1LI2, SLC6A1, DNAJC6, PEX5L, NDRG2, CADM4, SOX8, TMEM144, FMNL2, GFAP, DAAM2, QDPR, PLEKHB1, FBXO2, PTGDS, ADAM22,
MOBP, PPP3R1, RP5-1187M17.10, SLC12A5, FAM168A, PLXNB3, ACAP3, LGI3, UGT8, MTURN, CKAP5, ASPNAT, ADCYAP1R1, HNRNPU, AIF1L, NCDN, RAPGEF5, FAM168B, PARP1, OLFM2, LMTK1, CA11, MAP1A, KIF5A, IGSF8,
ERMN, TTYH2, PLP1, MAG, CIT, LRP4, FA2H, DCTN1, LRIG1, UNC13A, MTSS2, SLC5A11, SCD5, S100B, MAPK8IP2, PRKAR1B, EPB41L1, JPH3, CPLX2, CHADL, IPO7, SLC1A2, GAS7, MAP6D1, AQP4
